# snRNA-activating protein complex (GO:0019185)

Organism: Homo sapiens
Source: miEAA, GO Annotations indirect mature

microRNAs (55):
hsa-miR-1197, hsa-miR-1238-3p, hsa-miR-1247-3p, hsa-miR-1271-3p, hsa-miR-17-3p, hsa-miR-1827, hsa-miR-1910-3p, hsa-miR-214-5p, hsa-miR-219b-3p, hsa-miR-2467-3p, hsa-miR-29b-2-5p, hsa-miR-302f, hsa-miR-30c-5p, hsa-miR-3117-3p, hsa-miR-3160-3p, hsa-miR-3612, hsa-miR-375-3p, hsa-miR-377-5p, hsa-miR-4257, hsa-miR-4267, hsa-miR-4268, hsa-miR-4487, hsa-miR-4494, hsa-miR-455-3p, hsa-miR-4649-3p,
hsa-miR-4722-5p, hsa-miR-4742-3p, hsa-miR-4768-3p, hsa-miR-496, hsa-miR-5186, hsa-miR-550a-3-5p, hsa-miR-550a-5p, hsa-miR-556-3p, hsa-miR-558, hsa-miR-564, hsa-miR-6086, hsa-miR-6499-3p, hsa-miR-650, hsa-miR-6511a-5p, hsa-miR-6514-3p, hsa-miR-6516-5p, hsa-miR-659-3p, hsa-miR-665, hsa-miR-670-3p, hsa-miR-6736-3p, hsa-miR-6746-5p, hsa-miR-6767-3p, hsa-miR-6771-5p, hsa-miR-6808-5p, hsa-miR-6811-3p,
hsa-miR-6893-5p, hsa-miR-7160-5p, hsa-miR-744-5p, hsa-miR-7977, hsa-miR-940
